Disease: bilateral renal aplasia
Species: Xenopus tropicalis
Database: Alliance of Genome Resources disease annotations
Description: A renal agenesis that is characterized by the absence of both kidneys at birth.
Identifier: DOID:0080200
Parent terms: is a renal agenesis
Evidence codes: IEA electronic annotation

Associated genes (1):
- npnt (nephronectin): implicated via orthology, IEA based on Npnt (Mmu)
